Kinase: PRKCD (protein kinase C delta)
Species: Homo sapiens
Database: KEA3, PhosphoSitePlus 2021 library
Content: substrates from PhosphoSitePlus

Substrates (82):
ADAM17, ADD1, BAG3, BCL2, BEST1, BLVRA, C5AR1, CARD9, CAT, CDH1, CDK5, CHAT, CHN2, CTNNB1, CTTN, CXCR4, CYBA, DAB2, DAP3, DNM1L, ELAVL1, ENOX2, EP300, FBXO25, FCER1G,
FGF1, FLI1, FOSL1, G6PD, GAPDH, GSK3A, GSK3B, H3C1, HAX1, HDAC5, HNRNPK, HVCN1, IL6ST, IRS1, ITGB2, KRT8, LCP1, LIMK2, LMNA, MCU, MET, MUC1, NCF1, NR2F6, NRG1,
PA2G4, PEBP1, PGR, PLD2, PLSCR3, PPP1R14A, PPP1R14B, PREX1, PRKCD, PRKD1, PTPN22, PTPRA, RASGRP3, RPS3, RPS6, RPS6KB2, SHC1, SHOC2, SLC29A1, SMPD1, SQSTM1, SRC, STAT1, STAT3, TACSTD2,
TBL1XR1, TIRAP, TNNI3, TP53, TP73, TRPV4, TSC2
